# PMC10319852-mmc1.xlsx-down-regulated DEGs-Gene Symbol

Organism: Homo sapiens
Source: Enrichr library Rummagene signatures
Set type: gene sets mined from supplementary tables of open-access papers
Resource: https://rummagene.com/

Labelled down (704):
ABCA5, ABCA8, ABHD5, ABLIM1, ABLIM3, ABR, ACAA1, ACADM, ACADVL, ACOX1, ACOX3, ACP3, ACTG2, ACTR1A, ADGRF1, ADGRG6, ADGRL2, ADH1A, ADH1B, ADH1C, ADH7, ADRB2, AGA, AGFG2, AHNAK,
AHNAK2, ALAD, ALDH1A3, ALDH2, ALDH3A1, ALDH3A2, ALDH3B2, ALDH9A1, ALG9, ALOX12, ALOX15B, ALOX5, ALS2CL, AMOTL2, ANO10, ANXA1, ANXA11, ANXA3, ANXA8, ANXA8L1, ANXA9, AQP1, AQP3, ARAP2, ARB2A,
AREG, ARF4, ARF6, ARHGAP10, ARHGAP32, ARHGEF10L, ARL4D, ARL6IP5, ARPC2, ASCC2, ASL, ATP10B, ATP1A2, ATP6V1D, ATP8A1, BAIAP2, BBIP1, BBOX1, BCAP29, BEX4, BHLHE40, BLNK, BLVRB, BLZF1, BMAL2,
BSPRY, C1GALT1, C7, CALCOCO2, CALM3, CALML3, CAMK2N1, CAMSAP1, CAPG, CAPN1, CAPN5, CAPNS1, CARHSP1, CASP4, CASP5, CAST, CBR3, CCDC6, CCDC69, CCNG2, CCSER2, CD207, CD24, CD55, CD59,
CD99, CDA, CDK19, CDK7, CDKN2AIP, CDS1, CEACAM1, CEACAM21, CEACAM5, CEACAM6, CEACAM7, CERS4, CES2, CFD, CH25H, CHFR, CHMP2A, CHMP2B, CHP1, CITED2, CLCA2, CLCA4, CLCN3, CLDN4, CLDN7,
CLIC3, CLIP1, CLOCK, CLTB, CMAS, CNGA1, CNN1, CNN3, CNPPD1, COBL, COBLL1, COL14A1, COXFA4L2, CPEB3, CPNE3, CPPED1, CRABP2, CRAT, CRCT1, CRIP1, CRIP2, CRISP3, CRNN, CRYAB, CRYBG2,
CRYL1, CST6, CSTA, CSTB, CUL4B, CWH43, CXCL12, CXCR2, CYP11A1, CYP1B1, CYP2C18, CYP2C19, CYP2C9, CYP2E1, CYP2J2, CYP3A5, CYP4B1, CYP4F3, DAAM1, DBNDD1, DDAH1, DEFB1, DENND1B, DENND2D, DENND4C,
DEPTOR, DESI1, DHCR24, DHRS1, DHRS9, DIO2, DMXL1, DNAJB1, DNASE1L3, DOCK9, DOK4, DOP1B, DPYD, DSC2, DSG1, DSG3, DUOX1, DUSP1, DUSP22, DUSP5, DYNLT3, ECHDC2, ECM1, EDN3, EHD3,
EHF, ELF3, ELK3, ELL2, ELMO2, ELOVL4, ELOVL6, EMC3, EML3, EMP1, ENDOU, ENSA, ENTREP1, EPB41L3, EPB41L4A, EPHA1, EPHA2, EPHX2, EPHX3, EPN3, EPS8L1, EPS8L2, ERBB2, ERBB3, EREG,
ERO1A, ESPL1, ETFDH, ETHE1, EVPL, EXOC1, EXPH5, EYA2, EZR, FAM107A, FAS, FBXL5, FBXO3, FCER1A, FGFBP1, FHL1, FLII, FMO2, FNDC4, FOS, FOSB, FRMD4B, FUT2, FUT2BP, FYCO1,
GABRP, GALE, GALNT1, GALNT12, GALNT7, GAS7, GATM, GCHFR, GCNT3, GDPD3, GIPC2, GJB5, GLTP, GMDS, GNA15, GNAI3, GNE, GOLGA2, GOLGA4, GPD1L, GPRC5A, GPX3, GRAMD1C, GRN, GSN,
GULP1, GYS2, H1-2, H2AC4, H2AC8, HBA1, HBA2, HCAR2, HCAR3, HEBP2, HERC6, HIGD1A, HLF, HMGCR, HMOX1, HNMT, HOMER2, HOPX, HPGD, HPSE, HS3ST1, HSD17B4, HSDL2, HSPA2, HSPB8,
ID4, IL13RA1, IL18, IL1A, IL1R2, IL1RN, IL36A, IL36RN, INPP1, ITCH, ITM2A, ITPKC, ITPR2, ITSN2, IVL, JAK2, KANK1, KAT2B, KDM6A, KIAA0232, KLF4, KLF5, KLF6, KLHL2, KLK10,
KLK11, KLK12, KLK13, KLK6, KLK7, KLK8, KRCC1, KRT13, KRT15, KRT24, KRT4, KRT6A, KRT6B, KRT6C, LAMP2, LCN2, LDAF1, LGALS3, LGALS7, LGALS7B, LGR4, LIMCH1, LMBRD1, LMO2, LPAR1,
LPAR6, LPIN1, LRBA, LRP10, LRRFIP2, LY6D, LY6G6C, LYPD3, MAB21L4, MACO1, MACROH2A1, MAF, MAFF, MAL, MALL, MANSC1, MAOA, MAOB, MAP3K9, MAPK13, MARCHF5, MAST4, MCL1, ME1, MECOM,
MEGF9, MEIS1, MFSD1, MGLL, MGST2, MINDY1, MOSPD1, MOXD1, MPC1, MPZL2, MREG, MSMO1, MSRA, MTERF4, MUC1, MXD1, MYO5C, MYO6, NAAA, NAGK, NAMPT, NAPA, NBEAL2, NCOA1, NDRG2,
NEBL, NHLH2, NLRX1, NMRK1, NMU, NOD2, NPEPPS, NPR3, NSG1, NT5C2, NUAK2, NUCB2, OAS1, OCLN, ORMDL2, OSBPL10, OSTF1, OXSR1, P2RY14, P2RY2, PAIP2B, PALMD, PAX9, PCP4, PCYOX1,
PDCD6IP, PDLIM2, PDLIM5, PDZD2, PDZD8, PDZK1IP1, PEA15, PELI1, PER2, PGAP4, PGD, PGRMC2, PHACTR2, PHACTR4, PHLDA1, PIAS1, PIGN, PIK3R1, PIM1, PINK1, PITX1, PKP3, PLAC8, PLAGL1, PLBD1,
PLCD1, PLD1, PLEKHG6, PLEKHM1, PLIN3, PLK3, PLLP, PLN, PLXDC2, PLXNA2, PMM1, POF1B, PPDPF, PPFIBP2, PPIC, PPL, PPP1R13L, PPP1R3C, PPP1R7, PROS1, PRRG4, PRSS1, PRSS2, PRSS3, PRSS3P2,
PRSS8, PSCA, PSG1, PSG3, PSG4, PSG6, PSG7, PSG8, PSG9, PTGS1, PTK6, PTN, RAB11A, RAB11FIP1, RAB14, RAB25, RAB27B, RAB2A, RAB5A, RAB5B, RABGAP1L, RABGGTA, RAD23B, RALA, RANBP9,
RAP1A, RAPGEFL1, RASAL1, RASAL2, RASGRP1, RBM47, RBPMS, RC3H2, RER1, RGS5, RHCG, RHOA, RIOK3, RIPK4, RMND5A, RMND5B, RNASE4, RND3, RNF141, RNF39, RORA, RP2, RRAD, RRAGD, RUFY3,
S100A10, S100A14, S100A9, SAP18, SAR1B, SASH1, SCEL, SCNN1A, SCNN1B, SEC14L1, SECISBP2L, SELENOP, SEMA3F, SEMA4D, SEPTIN10, SERPINB1, SERPINB13, SERPINB2, SERPINB3, SERPINB4, SERPINB6, SERPINB9, SH3BGRL, SH3BGRL3, SH3GL1,
SH3GLB1, SH3GLB2, SH3YL1, SIM2, SLC13A4, SLC16A6, SLC16A7, SLC24A3, SLC26A2, SLC27A6, SLC35C1, SLC37A1, SLC39A2, SLC61A1, SLC6A1, SLC7A1, SLK, SLPI, SLURP1, SMAGP, SMAP1, SMPD2, SMPDL3A, SNX16, SNX24,
SNX3, SOCS6, SORBS1, SORBS2, SORT1, SPAG1, SPAG16, SPINK5, SPINT1, SPRR1A, SPRR1B, SPRR2A, SPRR2B, SPRR2D, SPRR2E, SPRR2F, SPRR2G, SPRR3, SPTLC2, SQOR, SRD5A1, SREK1IP1, SRPX2, SSBP2, STK24,
STK39, STN1, STX12, STX7, STYK1, SUCLG2, SULT2B1, SUSD4, SYNGR1, SYNPO2L, TAX1BP1, TECR, TF, TFAP2B, TGFBR3, TGM1, TGM3, TGM5, TIAM1, TICAM1, TIMP2, TIPARP, TJP1, TJP2, TJP3,
TLR3, TM4SF1, TM7SF2, TMED3, TMEM254, TMEM40, TMEM9B, TMOD3, TMPRSS11D, TMPRSS11E, TMPRSS2, TMPRSS4, TMX4, TOB1, TOLLIP, TOM1, TPCN1, TPD52L1, TPM4, TPPP3, TPSAB1, TPSB2, TRIM13, TRIM16, TRIM16L,
TRIM29, TRIP10, TRPS1, TSG101, TSPAN6, TSPO, TST, TTC39A, TTC9, TUBB2A, TUBB6, TUT7, TWF1, TXN, UBAP1, UBE2G1, UBL3, UGCG, UGT1A1, UGT1A3, UGT1A4, UGT1A5, UNC13B, UPK1A, UPK3B,
UPP1, USO1, USP25, USP46, USP6NL, VAMP8, VAT1, VAV3, VLDLR, VPS13D, VPS37B, VPS4B, WASL, WDR26, WNK1, WNT4, WNT5B, XK, XYLT1, YOD1, ZDHHC13, ZDHHC3, ZFAND5, ZFP36, ZFYVE21,
ZNF185, ZNF365, ZNF426, ZNF750

Study: PMC10319852
